Organism: Mus musculus
Source: PanglaoDB
Organ: Liver
Germ layer: Mesoderm

Canonical markers (39):
Folr2 Cd38 Siglecf Msr1 Tnf Gpihbp1 Adgre4 Slc40a1 Spic Osm Chit1 Clec1b Marco Clec4e Adgre1 Vdr Clec4g Ccr5 Prok2 C1qc Tlr9 Mmp13 C1qb Timd4 Tlr4
Csf1r Fcna Ear2 Pltp Trem1 Clec4f C1qa Stard5 Dnase1l3 Cd163 Irf7 Vsig4 Cd14 Hfe

Other markers (7):
Il1b Ifi211 Ppara Mpo Slc15a3 Ppard Slc11a1

Cell type: Kupffer cells
